# KDM5B (lysine demethylase 5B) (part 5 of 8)

Organism: Homo sapiens
Source: GTRD 20.06
Method: at least one ChIP-seq meta-cluster of the factor in the promoter, -1000 to +100 bp from the transcription start site

Bound genes, continued:
GOLGA7B, GOLGA7B-DT, GOLGA8A, GOLGA8B, GOLGB1, GOLIM4, GOLM2, GOLPH3, GOLPH3L, GOLT1A, GOLT1B, GON4L, GON7, GOPC, GORAB, GORAB-AS1, GORASP1, GORASP2, GOSR1, GOSR2, GOT1, GOT1-DT, GOT2, GP1BB, GP6,
GPA33, GPAA1, GPALPP1, GPAM, GPANK1, GPAT3, GPAT4, GPATCH1, GPATCH11, GPATCH2, GPATCH2L, GPATCH3, GPATCH4, GPATCH8, GPBP1, GPBP1L1, GPC1, GPC1-AS1, GPC2, GPC3, GPC4, GPC5, GPC6, GPCPD1, GPD1,
GPD1L, GPD2, GPER1, GPHA2, GPHN, GPHRA, GPHRB, GPI, GPKOW, GPLD1, GPM6A, GPM6B, GPN1, GPN2, GPN3, GPNMB, GPR107, GPR108, GPR132, GPR135, GPR137, GPR137C, GPR141BP, GPR146, GPR153,
GPR155, GPR156, GPR157, GPR158, GPR158-AS1, GPR15LG, GPR160, GPR161, GPR162, GPR17, GPR176, GPR176-DT, GPR180, GPR183, GPR19, GPR199P, GPR20, GPR27, GPR3, GPR35, GPR37, GPR37L1, GPR39, GPR6, GPR61,
GPR63, GPR85, GPR87, GPR89P, GPRASP2, GPRASP3, GPRC5A, GPRC5B, GPRC5C, GPRC5D-AS1, GPRIN1, GPRIN2, GPS1, GPS2, GPSM1, GPSM2, GPSM3, GPT, GPT2, GPX1, GPX3, GPX4, GPX8, GRAMD1A, GRAMD1B,
GRAMD1C, GRAMD2A, GRAMD2B, GRAMD4, GRAP2, GRB10, GRB14, GRB2, GRB7, GREB1, GREB1L, GREB1L-DT, GREM1-AS1, GRHL1, GRHL2, GRHL2-DT, GRHL3, GRHPR, GRIA2, GRIA4, GRID2, GRIFIN, GRIK1, GRIK1-AS3, GRIK2,
GRIK3, GRIK4, GRIK5, GRIN1, GRIN2A, GRIN2C, GRIN2D, GRIN3A, GRIN3B, GRINA, GRIP1, GRIP2, GRIPAP1, GRK2, GRK3, GRK3-AS1, GRK4, GRK5, GRK6, GRM1, GRM2, GRM4, GRM7, GRM8, GRN,
GRPEL1, GRPEL2, GRPR, GRSF1, GRTP1, GRWD1, GS1-204I12.4, GSAP, GSDMA, GSDMD, GSE1, GSEC, GSG1L, GSK3A, GSK3B, GSK3B-DT, GSKIP, GSN, GSN-AS1, GSPT1, GSPT2, GSR, GSS, GSTA4, GSTA5,
GSTCD, GSTK1, GSTM1, GSTM2, GSTM3, GSTM4, GSTO1, GSTO2, GSTP1, GSTZ1, GSX1, GSX2, GTF2A1, GTF2A1-AS1, GTF2A2, GTF2B, GTF2E1, GTF2E2, GTF2F1, GTF2F2, GTF2H1, GTF2H2C, GTF2H3, GTF2H4, GTF2H5,
GTF2I, GTF2I-AS1, GTF2IP1, GTF2IP12, GTF2IRD1, GTF2IRD1P1, GTF2IRD2B, GTF3A, GTF3AP2, GTF3C1, GTF3C2, GTF3C2-AS2, GTF3C3, GTF3C4, GTF3C5, GTF3C6, GTPBP1, GTPBP2, GTPBP3, GTPBP4, GTPBP6, GTPBP8, GTSE1, GTSE1-DT, GTSF1,
GUCA1A, GUCA2A, GUCD1, GUCY1A1, GUCY1A2, GUCY1B1, GUCY1B2, GUCY2D, GUF1, GUK1, GULP1, GUSB, GUSBP1, GUSBP11, GUSBP12, GUSBP2, GUSBP5, GVQW3, GXYLT1, GXYLT2, GYG1, GYPE, GYS1, GZF1, GZMM,
H1-0, H1-1, H1-10, H1-2, H1-3, H1-4, H1-5, H1-9P, H2AC1, H2AC10P, H2AC11, H2AC12, H2AC13, H2AC14, H2AC15, H2AC16, H2AC17, H2AC20, H2AC21, H2AC25, H2AC2P, H2AC4, H2AC6, H2AC7, H2AC8,
H2AC9P, H2AJ, H2AL3, H2AX, H2AZ1, H2AZ2, H2AZ2-DT, H2BC1, H2BC10, H2BC11, H2BC12, H2BC13, H2BC14, H2BC15, H2BC16P, H2BC17, H2BC18, H2BC21, H2BC26, H2BC4, H2BC5, H2BC6, H2BC7, H2BC8, H2BC9,
H3-3A, H3-3B, H3C1, H3C10, H3C12, H3C13, H3C4, H3C7, H3C8, H3C9P, H3P3, H3P4, H3P41, H3P43, H3P9, H4C1, H4C11, H4C12, H4C13, H4C16, H4C2, H4C4, H4C5, H4C6, H4C8,
H6PD, HAAO, HABP2, HABP4, HACD1, HACD2, HACD3, HACD4, HACE1, HACL1, HACL2, HADH, HADHA, HADHB, HAGH, HAGHL, HAGLR, HAMP, HAND2, HAND2-AS1, HAO2, HAP1, HAPLN1, HAPLN4, HAPSTR1,
HAPSTR2, HARBI1, HARS1, HARS2, HAS2-AS1, HAS3, HASPIN, HAT1, HAUS1, HAUS2, HAUS3, HAUS4, HAUS5, HAUS5-DT, HAUS6, HAUS7, HAUS8, HAVCR2, HAX1, HBA1, HBD, HBE1, HBEGF, HBG1, HBG2,
HBM, HBP1, HBQ1, HBS1L, HBZ, HCCS, HCCS-DT, HCFC1, HCFC1R1, HCFC2, HCG15, HCG18, HCG20, HCG25, HCG27, HCG9, HCLS1, HCN1, HCN3, HCP5, HCRTR1, HCRTR2, HDAC1, HDAC10, HDAC11,
HDAC11-AS1, HDAC2, HDAC3, HDAC4, HDAC4-AS1, HDAC5, HDAC6, HDAC7, HDAC8, HDAC9, HDDC2, HDDC3, HDGF, HDGFL2, HDGFL3, HDHD2, HDHD3, HDHD5, HDHD5-AS1, HDIP1, HDLBP, HEATR1, HEATR3, HEATR4, HEATR5A,
HEATR5A-DT, HEATR5B, HEATR6, HEBP1, HEBP2, HECA, HECTD1, HECTD2, HECTD3, HECTD4, HECW2, HEG1, HEIH, HELB, HELLS, HELQ, HELT, HELZ, HELZ2, HEMK1, HEMK2, HENMT1, HEPH, HERC1, HERC2P2,
HERC3, HERC4, HERC5, HERC6, HERPUD1, HERPUD2, HERPUD2-AS1, HES1, HES2, HES4, HES5, HES6, HES7, HEXA, HEXA-AS1, HEXB, HEXD, HEXIM1, HEXIM2, HEXIM2-AS2, HEY1, HEY2, HEY2-AS1, HEYL, HFE,
HFM1, HGD, HGFAC, HGH1, HGS, HGSNAT, HHAT, HHATL, HHATL-AS1, HHEX, HHIP, HHIP-AS1, HIBADH, HIBCH, HIC1, HIC2, HID1, HIF1A, HIF1A-AS3, HIF1AN, HIF3A, HIGD1A, HIGD2A, HIGD2B, HIKESHI,
HILPDA, HILPDA-AS1, HINFP, HINT1, HINT2, HINT3, HIP1, HIP1R, HIPK1, HIPK1-AS1, HIPK2, HIPK3, HIRA, HIRIP3, HIST1H3B, HIST1H3C, HIST2H2AA4, HIVEP1, HIVEP2, HIVEP3, HJURP, HJV, HK1, HK2, HK2-DT,
HLA-A, HLA-B, HLA-DMA, HLA-DRB6, HLA-E, HLA-F, HLA-F-AS1, HLA-J, HLCS, HLCS-AS1, HLF, HLTF, HLTF-AS1, HLX, HM13, HM13-AS1, HM13-IT1, HMBOX1, HMBS, HMCES, HMCN1, HMG20A, HMG20B, HMGA1, HMGA2,
HMGB1, HMGB1P36, HMGB1P49, HMGB1P5, HMGB2, HMGB3, HMGB3P22, HMGB3P29, HMGCL, HMGCLL1, HMGCR, HMGCS1, HMGCS2, HMGN1, HMGN1P32, HMGN2, HMGN3, HMGN4, HMGN5, HMGXB3, HMGXB4, HMMR, HMOX1, HMOX2, HMSD,
HMX3, HNF1A, HNF4G, HNMT, HNRNPA0, HNRNPA1, HNRNPA1P27, HNRNPA2B1, HNRNPA3, HNRNPAB, HNRNPC, HNRNPD, HNRNPDL, HNRNPF, HNRNPH1, HNRNPH1P1, HNRNPH2, HNRNPH3, HNRNPK, HNRNPL, HNRNPLL, HNRNPM, HNRNPR, HNRNPU, HNRNPUL1,
HNRNPUL2, HNRNPUL2-BSCL2, HOATZ, HOGA1, HOMER1, HOMER2, HOMER3, HOMEZ, HOOK1, HOOK2, HOOK3, HORMAD1, HOTAIR, HOTAIRM1, HOXA-AS3, HOXA1, HOXA10, HOXA10-HOXA9, HOXA11-AS, HOXA13, HOXA4, HOXA5, HOXA6, HOXA7, HOXA9,
HOXB-AS1, HOXB-AS4, HOXB2, HOXB3, HOXB4, HOXB5, HOXB6, HOXB7, HOXB9, HOXC-AS1, HOXC-AS2, HOXC10, HOXC13, HOXC13-AS, HOXC5, HOXC6, HOXC9, HOXD1, HOXD11, HOXD8, HP, HP1BP3, HPCA, HPCAL1, HPDL,
HPF1, HPGD, HPN, HPRT1, HPS1, HPS3, HPS4, HPS5, HPS6, HPSE, HPX, HR, HRAS, HRC, HRCT1, HRH1, HRH3, HRK, HROB, HS1BP3, HS1BP3-IT1, HS2ST1, HS3ST1, HS3ST3A1, HS3ST3B1,
HS3ST5, HS6ST1, HS6ST3, hsa-mir-423, HSBP1, HSBP1L1, HSCB, HSD11B1, HSD11B1-AS1, HSD11B1L, HSD11B2, HSD17B1, HSD17B1-AS1, HSD17B10, HSD17B11, HSD17B12, HSD17B14, HSD17B3, HSD17B4, HSD17B6, HSD17B7, HSD17B7P2, HSD17B8, HSD3B7, HSD52,
HSDL1, HSDL2, HSF1, HSF2, HSF2BP, HSF4, HSH2D, HSP90AA1, HSP90AB1, HSP90B1, HSPA12A, HSPA13, HSPA14, HSPA1A, HSPA1B, HSPA1L, HSPA2, HSPA2-AS1, HSPA4, HSPA4L, HSPA5, HSPA5-DT, HSPA6, HSPA8, HSPA9,
HSPB1, HSPB2, HSPB2-C11orf52, HSPB6, HSPB8, HSPB9, HSPBAP1, HSPBP1, HSPD1, HSPD1P12, HSPE1, HSPE1-MOB4, HSPE1P28, HSPG2, HSPH1, HTATIP2, HTATSF1, HTD2, HTR1A, HTR1E, HTR5A, HTR5BP, HTR7P1, HTRA1, HTRA2,
HTT, HTT-AS, HUNK, HUS1, HUWE1, HVCN1, HYAL1, HYAL2, HYAL3, HYCC1, HYCC2, HYDIN, HYI, HYI-AS1, HYKK, HYLS1, HYMAI, HYOU1, HYPK, IAH1, IARS1, IARS2, IBA57, IBA57-DT, IBTK,
ICA1, ICA1L, ICAM1, ICAM2, ICAM3, ICAM4, ICAM4-AS1, ICAM5, ICE1, ICE2, ICE2P2, ICMT, ICMT-DT, ID1, ID2, ID2-AS1, ID3, IDE, IDH1, IDH1-AS1, IDH2, IDH3A, IDH3B, IDH3G, IDI1,
IDI2-AS1, IDNK, IDS, IDUA, IER2, IER3, IER3IP1, IER5, IER5L, IFFO1, IFFO2, IFI16, IFI27, IFI27L1, IFI27L2, IFI30, IFI35, IFI6, IFIT3, IFITM1, IFITM10, IFITM2, IFITM3, IFNAR1, IFNAR2,
IFNGR1, IFNGR2, IFNLR1, IFNWP19, IFRD1, IFRD2, IFT122, IFT140, IFT172, IFT20, IFT22, IFT25, IFT27, IFT38, IFT43, IFT46, IFT52, IFT54, IFT56, IFT57, IFT70A, IFT70B, IFT74, IFT74-AS1, IFT80,
IFT81, IFT88, IFTAP, IGBP1, IGDCC3, IGDCC4, IGF1R, IGF2, IGF2-AS, IGF2BP1, IGF2BP2, IGF2BP3, IGF2R, IGFALS, IGFBP1, IGFBP2, IGFBP3, IGFBP4, IGFBP5, IGFBP6, IGFBP7, IGFBPL1, IGFL2-AS1, IGFL4, IGFLR1,
IGFN1, IGHE, IGHEP1, IGHMBP2, IGHV1-24, IGHV1-3, IGHV1OR21-1, IGHV7-27, IGHV7-81, IGHVII-60-1, IGKV2D-40, IGKV6D-41, IGLC2, IGLC5, IGLJ5, IGLV1-36, IGLV1-40, IGLV1-41, IGLV1-44, IGLV1-47, IGLV1-51, IGLV11-55, IGLV2-23, IGLV3-12, IGLV3-21,
IGLV3-22, IGLV3-32, IGLV3-6, IGLV3-7, IGLV4-60, IGLV4-69, IGLV6-57, IGLV8-61, IGLV9-49, IGLVI-63, IGLVI-70, IGLVIV-53, IGLVIV-65, IGLVV-66, IGSF1, IGSF11, IGSF22, IGSF3, IGSF8, IGSF9, IGSF9B, IHH, IK, IKBIP, IKBKB,
IKBKB-DT, IKBKE, IKBKG, IKZF1, IKZF2, IKZF3, IKZF4, IKZF5, IL10RA, IL10RB, IL11, IL11RA, IL12A, IL12A-AS1, IL12B, IL13, IL13RA1, IL15, IL15RA, IL17C, IL17D, IL17RA, IL17RB, IL17RC, IL17RD,
IL17RE, IL17REL, IL18, IL18R1, IL18RAP, IL1R1, IL1R1-AS1, IL1RAP, IL1RAPL2, IL1RN, IL20, IL20RA, IL21R, IL23A, IL23R, IL27RA, IL34, IL36RN, IL40, IL4I1, IL4R, IL5, IL5RA, IL6, IL6-AS1,
IL6R, IL6R-AS1, IL6ST, IL6ST-DT, IL7, IL7R, ILDR1, ILDR2, ILF2, ILF3, ILF3-DT, ILK, ILKAP, ILRUN, ILRUN-AS1, IMMP1L, IMMP2L, IMMT, IMMTP1, IMP3, IMP4, IMPA1, IMPA2, IMPACT, IMPDH1,
IMPDH2, IMPG1, INAFM1, INAFM2, INAVA, INCA1, INCENP, INF2, ING1, ING2, ING2-DT, ING3, ING4, ING5, INHA, INHBA, INHBC, INHBE, INIP, INKA1, INKA2, INKA2-AS1, INO80, INO80B, INO80B-WBP1,
INO80C, INO80D, INO80E, INPP1, INPP4A, INPP4B, INPP5A, INPP5B, INPP5D, INPP5E, INPP5F, INPP5J, INPP5K, INPPL1, INSC, INSIG1, INSIG1-DT, INSIG2, INSL6, INSM2, INSR, INSRR, INSYN1, INSYN2A, INSYN2B,
INTS1, INTS10, INTS11, INTS12, INTS13, INTS14, INTS15, INTS2, INTS3, INTS4, INTS5, INTS6, INTS6-AS1, INTS6L, INTS6L-AS1, INTS6P1, INTS7, INTS8, INTS9, INTU, INVS, IP6K1, IP6K2, IPCEF1, IPMK,
IPO11, IPO13, IPO4, IPO5, IPO7, IPO8, IPO9, IPO9-AS1, IPPK, IQANK1, IQCB1, IQCC, IQCE, IQCH, IQCH-AS1, IQCK, IQCM, IQCN, IQGAP1, IQGAP2, IQGAP3, IQSEC1, IQSEC2, IQUB, IRAG1-AS1,
IRAG2, IRAK1, IRAK1BP1, IRAK2, IRAK4, IREB2, IRF1, IRF2, IRF2-DT, IRF2BP1, IRF2BP2, IRF2BPL, IRF3, IRF5, IRF6, IRF7, IRF8, IRF9, IRGQ, IRS1, IRS2, IRX2, IRX3, IRX4, IRX5,
IRX6, ISCA1, ISCA2, ISCU, ISG15, ISG20, ISG20L2, ISL1, ISL1-DT, ISL2, ISLR, ISLR2, ISM1, ISM2, ISOC1, ISOC2, IST1, ISX, ISY1, ISY1-RAB43, ISYNA1, ITCH, ITFG1, ITFG2, ITFG2-AS1,
ITGA1, ITGA10, ITGA11, ITGA2, ITGA2B, ITGA3, ITGA4, ITGA5, ITGA6, ITGA7, ITGA9, ITGA9-AS1, ITGAE, ITGAL, ITGAM, ITGAV, ITGAX, ITGB1, ITGB1-DT, ITGB1BP1, ITGB2, ITGB3BP, ITGB4, ITGB5, ITGB7,
ITGB8, ITGB8-AS1, ITIH4, ITIH5, ITK, ITLN2, ITM2B, ITM2C, ITPA, ITPK1, ITPKA, ITPKB, ITPKB-IT1, ITPKC, ITPR1, ITPR1-DT, ITPR2, ITPR3, ITPRID2, ITPRIP, ITPRIPL2, ITSN1, ITSN2, IVD, IVL,
IVNS1ABP, IWS1, IZUMO1, IZUMO4, JADE1, JADE2, JADE3, JAG1, JAG2, JAGN1, JAK1, JAK2, JAK3, JAKMIP2, JAKMIP2-AS1, JAM3, JARID2, JARID2-AS1, JAZF1, JCAD, JCADP1, JDP2, JHY, JKAMP, JMJD1C,
JMJD1C-AS1, JMJD4, JMJD6, JMJD7, JMJD7-PLA2G4B, JMJD8, JMY, JOSD1, JOSD2, JPH1, JPH2, JPH4, JPT1, JPT2, JPX, JRK, JRKL, JSRP1, JTB, JTB-DT, JUN, JUNB, JUND, JUP, KALRN,
KANK1, KANK2, KANK3, KANSL1, KANSL1-AS1, KANSL1L, KANSL2, KANSL3, KANTR, KARS1, KASH5, KAT14, KAT2A, KAT2B, KAT5, KAT6A, KAT6B, KAT7, KAT8, KATNA1, KATNAL1, KATNAL2, KATNB1, KATNBL1, KATNIP,
KAZALD1, KAZALD1-DT, KAZN, KBTBD11, KBTBD11-AS1, KBTBD11-OT1, KBTBD2, KBTBD3, KBTBD4, KBTBD6, KBTBD6-DT, KBTBD7, KBTBD8, KC6, KCMF1, KCNA7, KCNAB1, KCNAB1-AS2, KCNAB2, KCNAB3, KCNB1, KCNC1, KCNC2, KCNC3, KCNC4,
KCNC4-DT, KCND1, KCND2, KCND3, KCNE3, KCNF1, KCNG1, KCNG3, KCNH1, KCNH2, KCNH3, KCNH4, KCNH5, KCNH6, KCNH7-AS1, KCNH8, KCNIP1, KCNIP1-AS1, KCNIP2, KCNIP2-AS1, KCNIP3, KCNIP4, KCNJ10, KCNJ11, KCNJ12,
KCNJ2, KCNJ2-AS1, KCNJ3, KCNJ4, KCNJ5, KCNJ5-AS1, KCNJ6, KCNJ8, KCNK1, KCNK12, KCNK15, KCNK2, KCNK4, KCNK4-CATSPERZ, KCNK5, KCNK6, KCNK7, KCNMA1, KCNMB3, KCNMB4, KCNN1, KCNN2, KCNN3, KCNN4, KCNQ1,
KCNQ1OT1, KCNQ2, KCNQ3, KCNQ4, KCNQ5, KCNS1, KCNS2, KCNS3, KCNT1, KCNV1, KCP, KCTD1, KCTD10, KCTD11, KCTD12, KCTD13, KCTD14, KCTD15, KCTD16, KCTD17, KCTD18, KCTD19, KCTD2, KCTD20, KCTD21,
KCTD21-AS1, KCTD3, KCTD5, KCTD6, KCTD7, KCTD8, KCTD9, KDELR1, KDELR2, KDELR3, KDF1, KDM1A, KDM1B, KDM2A, KDM2B, KDM3A, KDM3B, KDM4A, KDM4B, KDM4C, KDM4D, KDM5A, KDM5B, KDM5C, KDM6A,
KDM6B, KDM7A, KDM7A-DT, KDM8, KDSR, KDSR-DT, KEAP1, KEL, KF459542.1, KGD4, KHDC1, KHDC1-AS1, KHDC4, KHDRBS1, KHDRBS3, KHK, KHNYN, KHSRP, KIAA0040, KIAA0232, KIAA0319, KIAA0319L, KIAA0513, KIAA0586, KIAA0753,
KIAA0825, KIAA0930, KIAA1143, KIAA1191, KIAA1191P2, KIAA1217, KIAA1328, KIAA1549, KIAA1586, KIAA1671, KIAA1958, KIAA2013, KICS2, KIDINS220, KIF11, KIF12, KIF13A, KIF13B, KIF14, KIF15, KIF16B, KIF17, KIF18A, KIF18B, KIF19,
KIF1A, KIF1B, KIF1C, KIF20A, KIF20B, KIF21A, KIF21B, KIF22, KIF23, KIF23-AS1, KIF25, KIF26A, KIF26B, KIF27, KIF2A, KIF2C, KIF3A, KIF3B, KIF3C, KIF4A, KIF4B, KIF5A, KIF5B, KIF5C, KIF6,
KIF7, KIF9, KIFAP3, KIFBP, KIFC1, KIFC2, KIFC3, KIN, KIRREL1, KIRREL3, KIRREL3-AS3, KISS1R, KITLG, KIZ, KL, KLC1, KLC2, KLC3, KLC4, KLF1, KLF10, KLF11, KLF13, KLF14, KLF15,
KLF16, KLF2, KLF2-DT, KLF2P2, KLF3, KLF4, KLF5, KLF6, KLF7, KLF8, KLHDC1, KLHDC10, KLHDC2, KLHDC3, KLHDC4, KLHDC8A, KLHDC8B, KLHDC9, KLHL10, KLHL11, KLHL12, KLHL17, KLHL18, KLHL2, KLHL20,
KLHL21, KLHL22, KLHL24, KLHL25, KLHL26, KLHL27, KLHL28, KLHL3, KLHL32, KLHL35, KLHL36, KLHL38, KLHL42, KLHL5, KLHL6, KLHL7, KLHL8, KLHL9, KLK1, KLK10, KLK11, KLK13, KLK2, KLK4, KLK6,
KLK8, KLKB1, KLLN, KLRG1, KLRG2, KLRK1, KMO, KMT2A, KMT2B, KMT2C, KMT2D, KMT2E, KMT5A, KMT5AP3, KMT5B, KMT5C, KNCN, KNDC1, KNL1, KNOP1, KNSTRN, KNTC1, KPNA1, KPNA2, KPNA3,
KPNA4, KPNA5, KPNA6, KPNB1, KPNB1-DT, KPTN, KRABD1, KRABD3, KRABD4, KRABD5, KRAS, KRCC1, KREMEN1, KREMEN2, KRI1, KRIT1, KRR1, KRT10, KRT10-AS1, KRT14, KRT15, KRT18, KRT18P22, KRT18P46, KRT18P5,
KRT18P55, KRT19, KRT23, KRT28, KRT36, KRT5, KRT7, KRT7-AS, KRT73-AS1, KRT77, KRT78, KRT8, KRT80, KRT86, KRT8P12, KRTAP10-10, KRTAP19-3, KRTAP2-3, KRTAP2-4, KRTAP22-1, KRTAP5-14P, KRTAP5-5, KRTAP5-7, KRTAP5-8, KRTAP5-AS1,
KRTCAP2, KRTCAP3, KRTDAP, KSR1, KSR2, KTI12, KTN1, KTN1-AS1, KXD1, KY, KYAT1, KYAT3, L1CAM, L1CAM-AS1, L2HGDH, L3HYPDH, L3MBTL1, L3MBTL2, L3MBTL3, LACC1, LACTB, LACTB2, LACTB2-AS1, LAD1, LAGE3,
LAMA2, LAMA3, LAMA4, LAMA5, LAMA5-AS1, LAMB1, LAMB2, LAMB3, LAMC1, LAMC2, LAMC3, LAMP1, LAMP2, LAMP3, LAMTOR1, LAMTOR2, LAMTOR3, LAMTOR4, LAMTOR5, LAMTOR5-AS1, LANCL1, LANCL2, LAP3, LAPTM4A, LAPTM4B,
LAPTM5, LARGE1, LARGE1-AS1, LARGE2, LARP1, LARP1B, LARP4, LARP4B, LARP4B-DT, LARP6, LARP7, LARS1, LARS2, LAS1L, LASP1, LAT, LAT2, LATS1, LATS2, LAX1, LAYN, LBH, LBHD1, LBR, LBX2,
LBX2-AS1, LCA5, LCA5L, LCDR, LCE2A, LCEP1, LCEP4, LCIIAR, LCK, LCLAT1, LCMT1, LCMT1-AS1, LCMT2, LCN10, LCN12, LCN15, LCN2, LCN6, LCN8, LCNL1, LCOR, LCORL, LCP1, LCP2, LCT-AS1,
LCTL, LDAF1, LDAH, LDB1, LDC1P, LDHA, LDHAL6A, LDHB, LDHC, LDHD, LDLR, LDLRAD3, LDLRAD4, LDLRAP1, LDOC1, LEAP2, LEF1, LEF1-AS1, LEFTY1, LEKR1, LEMD1, LEMD1-DT, LEMD2, LEMD3, LENG1,
LENG8, LENG8-AS1, LENG9, LEO1, LEPR, LEPROT, LEPROTL1, LERFS, LETM1, LETM2, LETMD1, LFNG, LGALS1, LGALS12, LGALS3, LGALS3BP, LGALS8, LGALS8-AS1, LGALS9, LGALS9C, LGALSL, LGI3, LGI4, LGMN, LGR4,
LGR4-AS1, LGR5, LGR6, LHB, LHFPL1, LHFPL2, LHFPL3, LHFPL4, LHFPL5, LHFPL6, LHPP, LHX1, LHX1-DT, LHX2, LHX3, LHX4, LHX6, LHX9, LIAS, LIAT1, LIF-AS2, LIFR, LIFR-AS1, LIG1, LIG3,
LIG4, LILRB3, LIMA1, LIMCH1, LIMD1, LIMD2, LIME1, LIMK1, LIMK2, LIMS1, LIMS2, LIN28A, LIN28B, LIN37, LIN52, LIN54, LIN7A, LIN7B, LIN7C, LIN9, LINC-PINT, LINC00173, LINC00200, LINC00221, LINC00229,
LINC00240, LINC00261, LINC00327, LINC00334, LINC00336, LINC00339, LINC00355, LINC00365, LINC00383, LINC00427, LINC00466, LINC00467, LINC00471, LINC00472, LINC00473, LINC00484, LINC00485, LINC00486, LINC00520, LINC00523, LINC00528, LINC00536, LINC00540, LINC00560, LINC00570,
LINC00574, LINC00589, LINC00602, LINC00609, LINC00615, LINC00619, LINC00620, LINC00624, LINC00629, LINC00642, LINC00652, LINC00654, LINC00656, LINC00658, LINC00659, LINC00662, LINC00664, LINC00665, LINC00667, LINC00668, LINC00680, LINC00682, LINC00685, LINC00689, LINC00707,
LINC00710, LINC00838, LINC00839, LINC00845, LINC00847, LINC00850, LINC00853, LINC00857, LINC00858, LINC00863, LINC00867, LINC00869, LINC00877, LINC00881, LINC00885, LINC00886, LINC00896, LINC00898, LINC00910, LINC00921, LINC00929, LINC00933, LINC00937, LINC00939, LINC00940,
LINC00941, LINC00957, LINC00958, LINC00964, LINC00989, LINC01003, LINC01010, LINC01011, LINC01012, LINC01015, LINC01018, LINC01028, LINC01029, LINC01044, LINC01056, LINC01074, LINC01089, LINC01091, LINC01101, LINC01108, LINC01115, LINC01116, LINC01117, LINC01124, LINC01126,
LINC01128, LINC01132, LINC01134, LINC01140, LINC01143, LINC01144, LINC01145, LINC01152, LINC01159, LINC01162, LINC01168, LINC01169, LINC01191, LINC01194, LINC01205, LINC01215, LINC01229, LINC01234, LINC01235, LINC01251, LINC01258, LINC01259, LINC01260, LINC01266, LINC01270,
LINC01271, LINC01273, LINC01275, LINC01276, LINC01278, LINC01280, LINC01285, LINC01287, LINC01299, LINC01300, LINC01307, LINC01315, LINC01322, LINC01336, LINC01342, LINC01347, LINC01348, LINC01354, LINC01356, LINC01359, LINC01366, LINC01376, LINC01381, LINC01391, LINC01392,
LINC01395, LINC01399, LINC01409, LINC01410, LINC01426, LINC01431, LINC01433, LINC01436, LINC01446, LINC01449, LINC01451, LINC01460, LINC01465, LINC01470, LINC01477, LINC01484, LINC01485, LINC01494, LINC01500, LINC01502, LINC01508, LINC01511, LINC01524, LINC01527, LINC01535,
LINC01547, LINC01549, LINC01550, LINC01553, LINC01558, LINC01569, LINC01572, LINC01585, LINC01586, LINC01600, LINC01606, LINC01607, LINC01609, LINC01623, LINC01629, LINC01635, LINC01638, LINC01640, LINC01664, LINC01671, LINC01686, LINC01694, LINC01703, LINC01728, LINC01730,
LINC01748, LINC01750, LINC01756, LINC01762, LINC01770, LINC01775, LINC01776, LINC01778, LINC01779, LINC01780, LINC01806, LINC01816, LINC01819, LINC01829, LINC01833, LINC01843, LINC01844, LINC01849, LINC01852, LINC01856, LINC01864, LINC01876, LINC01888, LINC01890, LINC01902,
LINC01923, LINC01924, LINC01925, LINC01947, LINC01950, LINC01956, LINC01962, LINC01970, LINC01978, LINC01990, LINC01993, LINC02002, LINC02009, LINC02014, LINC02015, LINC02018, LINC02026, LINC02028, LINC02029, LINC02043, LINC02048, LINC02068, LINC02076, LINC02078, LINC02093,
LINC02098, LINC02112, LINC02118, LINC02125, LINC02128, LINC02130, LINC02133, LINC02166, LINC02168, LINC02175, LINC02192, LINC02193, LINC02202, LINC02210, LINC02210-CRHR1, LINC02213, LINC02217, LINC02226, LINC02230, LINC02236, LINC02241, LINC02243, LINC02244, LINC02259, LINC02268,
LINC02280, LINC02281, LINC02288, LINC02303, LINC02321, LINC02324, LINC02343, LINC02352, LINC02356, LINC02361, LINC02363, LINC02366, LINC02371, LINC02372, LINC02377, LINC02401, LINC02408, LINC02418, LINC02432, LINC02453, LINC02454, LINC02458, LINC02475, LINC02476, LINC02482,
LINC02506, LINC02518, LINC02521, LINC02522, LINC02525, LINC02532, LINC02548, LINC02569, LINC02572, LINC02577, LINC02579, LINC02583, LINC02593, LINC02608, LINC02609, LINC02610, LINC02611, LINC02614, LINC02615, LINC02624, LINC02633, LINC02643, LINC02652, LINC02658, LINC02684,
LINC02693, LINC02709, LINC02711, LINC02716, LINC02722, LINC02724, LINC02733, LINC02739, LINC02742, LINC02747, LINC02749, LINC02762, LINC02774, LINC02777, LINC02791, LINC02800, LINC02809, LINC02815, LINC02823, LINC02845, LINC02846, LINC02848, LINC02851, LINC02863, LINC02864,
LINC02869, LINC02870, LINC02873, LINC02875, LINC02882, LINC02889, LINC02899, LINC02901, LINC02908, LINC02912, LINC02915, LINC02944, LINC02945, LINC02950, LINC02961, LINC02963, LINC02965, LINC02980, LINC02981, LINC02982, LINC02983, LINC02984, LINC02985, LINC02987, LINC03002,
LINC03008, LINC03009, LINC03011, LINC03013, LINC03014, LINC03015, LINC03021, LINC03033, LINC03034, LINC03040, LINC03043, LINC03048, LINC03050, LINC03051, LINC03052, LINC03057, LINC03065, LINC03100, LINC03122, LINC03126, LINC03140, LINC03143, LINC03146, LINC03235, LINGO1,
LINGO1-AS2, LINGO3, LINS1, LIPA, LIPC, LIPE, LIPG, LIPH, LIPT1, LIPT2, LIPT2-AS1, LITAF, LITATS1, LIX1, LIX1L, LIX1L-AS1, LL0XNC01-250H12.3, LLGL1, LLGL2, LLPH, LLPH-DT, LMAN1, LMAN2, LMAN2L, LMBR1,
LMBR1L, LMBRD1, LMBRD2, LMCD1, LMF1, LMF2, LMLN, LMNA, LMNB1, LMNB1-DT, LMNB2, LMNTD2, LMO1, LMO2, LMO3, LMO4, LMO7, LMO7-AS1, LMOD1, LMTK1, LMTK2, LMTK3, LMX1B, LMX1B-DT, LNC-LBCS,
LNCATV, LNCMB1, LNCOC1, LNCTAM34A, LNP1, LNPEP, LNPK, LNX1, LNX1-AS2, LNX2, LOC100128093, LOC100128293, LOC100128362, LOC100128770, LOC100129434, LOC100129456, LOC100129607, LOC100129844, LOC100130331, LOC100130357, LOC100130602, LOC100130612, LOC100131041, LOC100131496, LOC100287290,
LOC100287808, LOC100288172, LOC100288637, LOC100289037, LOC100289230, LOC100418888, LOC100418961, LOC100419016, LOC100419318, LOC100419716, LOC100419928, LOC100419977, LOC100420020, LOC100420514, LOC100420803, LOC100420879, LOC100421259, LOC100421658, LOC100421808, LOC100422287, LOC100422398, LOC100422399, LOC100422528, LOC100505942, LOC100506235,
LOC100506271, LOC100506405, LOC100506444, LOC100506474, LOC100507053, LOC100507250, LOC100533653, LOC100652758, LOC100652960, LOC100996437, LOC100996660, LOC101926907, LOC101927018, LOC101927143, LOC101927159, LOC101927259, LOC101927344, LOC101927413, LOC101927468, LOC101927495, LOC101927557, LOC101927572, LOC101927608, LOC101927609, LOC101927687,
LOC101927702, LOC101927708, LOC101927793, LOC101927822, LOC101927839, LOC101927914, LOC101927993, LOC101928014, LOC101928053, LOC101928087, LOC101928295, LOC101928335, LOC101928389, LOC101928401, LOC101928450, LOC101928525, LOC101928622, LOC101928682, LOC101928844, LOC101928893, LOC101928937, LOC101928952, LOC101928965, LOC101929270, LOC101929408,
LOC101929473, LOC101929488, LOC101929494, LOC101929536, LOC101929538, LOC101929566, LOC101929609, LOC101929657, LOC101929698, LOC101929718, LOC101930100, LOC102723305, LOC102723324, LOC102723701, LOC102723971, LOC102724023, LOC102724087, LOC102724135, LOC102724159, LOC102724594, LOC105274304, LOC105369147, LOC105369167, LOC105369728, LOC105369885,
LOC105369911, LOC105370024, LOC105370047, LOC105370061, LOC105370103, LOC105370532, LOC105370645, LOC105370792, LOC105370802, LOC105370906, LOC105370921, LOC105370941, LOC105370947, LOC105371062, LOC105371079, LOC105371083, LOC105371200, LOC105371240, LOC105371279, LOC105371430, LOC105371597, LOC105371773, LOC105371789, LOC105372066, LOC105372165,
LOC105372253, LOC105372295, LOC105372321, LOC105372430, LOC105372435, LOC105372480, LOC105372703, LOC105372705, LOC105372710, LOC105372725, LOC105372738, LOC105372969, LOC105372988, LOC105373418, LOC105373496, LOC105373888, LOC105373953, LOC105373974, LOC105374088, LOC105374235, LOC105374308, LOC105374524, LOC105374593, LOC105374655, LOC105374796,
LOC105374971, LOC105375303, LOC105375366, LOC105375523, LOC105375635, LOC105375743, LOC105375875, LOC105376060, LOC105376805, LOC105376892, LOC105376944, LOC105377134, LOC105377155, LOC105377329, LOC105377603, LOC105378933, LOC105379109, LOC105379327, LOC105379342, LOC107984399, LOC107984643, LOC107984948, LOC107985020, LOC107985101, LOC107985380,
LOC107985433, LOC107985532, LOC107985535, LOC107985792, LOC107986277, LOC107986453, LOC107986749, LOC107986777, LOC107986951, LOC107987282, LOC112268270, LOC115308161, LOC122455340, LOC122526780, LOC124900178, LOC124900192, LOC124900193, LOC124900217, LOC124900221, LOC124900256, LOC124900275, LOC124900311, LOC124900312, LOC124900316, LOC124900339,
LOC124900372, LOC124900375, LOC124900379, LOC124900393, LOC124900414, LOC124900421, LOC124900427, LOC124900430, LOC124900431, LOC124900457, LOC124900463, LOC124900516, LOC124900559, LOC124900637, LOC124900886, LOC124901165, LOC124901355, LOC124901405, LOC124901409, LOC124901449, LOC124901582, LOC124901619, LOC124901858, LOC124901990, LOC124902076,
LOC124902108, LOC124902280, LOC124902453, LOC124902629, LOC124902727, LOC124902769, LOC124902860, LOC124902888, LOC124903031, LOC124903255, LOC124903398, LOC124903436, LOC124903629, LOC124903667, LOC124903670, LOC124903852, LOC124903931, LOC124903956, LOC124904039, LOC124904048, LOC124904152, LOC124904154, LOC124904411, LOC124904522, LOC124904535,
LOC124904542, LOC124904613, LOC124904631, LOC124904642, LOC124904669, LOC124904686, LOC124904695, LOC124904701, LOC124904710, LOC124904769, LOC124904795, LOC124904863, LOC124904890, LOC124904917, LOC124904963, LOC124905067, LOC124905092, LOC124905119, LOC124905134, LOC124905150, LOC124905170, LOC124905173, LOC124905176, LOC124906209, LOC124906377,
LOC124906685, LOC124906712, LOC124907725, LOC124907880, LOC124907890, LOC124908064, LOC124909376, LOC127814295, LOC284788, LOC285638, LOC388282, LOC389199, LOC389602, LOC390251, LOC390332, LOC403312, LOC441239, LOC613206, LOC642361, LOC643381, LOC644909, LOC645967, LOC646012, LOC729732, LOC730098,
LOC730668, LOC93429, LOC93463, LOH12CR2, LONP1, LONP2, LONRF1, LONRF2P1, LONRF3, LORICRIN, LOX, LOXHD1, LOXL1-AS1, LOXL2, LOXL3, LOXL4, LPAR1, LPAR2, LPAR3, LPAR5, LPAR6, LPCAT1, LPCAT2, LPCAT3, LPCAT4,
LPGAT1, LPGAT1-AS1, LPIN1, LPIN2, LPIN3, LPP, LPP-AS2, LPXN, LRAT, LRATD1, LRATD2, LRBA, LRCH1, LRCH3, LRCH4, LRFN2, LRFN3, LRFN4, LRFN5, LRG1, LRGUK, LRIF1, LRIG1, LRIG2, LRIG2-DT,
LRIG3, LRIG3-DT, LRMDA, LRP1, LRP10, LRP11, LRP12, LRP2, LRP2BP, LRP3, LRP4, LRP4-AS1, LRP5, LRP5L, LRP6, LRP8, LRPAP1, LRPPRC, LRR1, LRRC1, LRRC14, LRRC14B, LRRC15, LRRC17, LRRC2,
LRRC20, LRRC23, LRRC24, LRRC25, LRRC27, LRRC28, LRRC3, LRRC3-DT, LRRC32, LRRC34, LRRC36, LRRC37A11P, LRRC37A16P, LRRC37A3, LRRC37A5P, LRRC37A6P, LRRC37A7P, LRRC37B, LRRC4, LRRC40, LRRC41, LRRC42, LRRC43, LRRC45, LRRC46,
LRRC47, LRRC49, LRRC4C, LRRC51, LRRC52, LRRC56, LRRC57, LRRC58, LRRC59, LRRC61, LRRC63, LRRC7, LRRC71, LRRC73, LRRC74B, LRRC75A, LRRC75B, LRRC78P, LRRC8A, LRRC8B, LRRC8C, LRRC8C-DT, LRRC8D, LRRC8E, LRRCC1,
LRRD1, LRRFIP1, LRRFIP2, LRRIQ1, LRRIQ3, LRRK1, LRRK2, LRRN1, LRRN2, LRRN4, LRRN4CL, LRSAM1, LRWD1, LSAMP, LSG1, LSM1, LSM10, LSM11, LSM12, LSM14A, LSM14B, LSM2, LSM3, LSM4, LSM5,
LSM6, LSM7, LSM8, LSMEM1, LSP1, LSP1P4, LSR, LSS, LST1, LTA4H, LTAP1, LTB4R2, LTBP1, LTBP2, LTBP3, LTBP4, LTBR, LTF, LTK, LTN1, LTO1, LTV1, LUC7L, LUC7L2, LUC7L3,
LUCAT1, LURAP1, LURAP1L, LUZP1, LUZP2, LXN, LY6E, LY6G5C, LY6K, LY86, LY86-AS1, LYAR, LYL1, LYN, LYNX1, LYPD1, LYPD3, LYPD4, LYPD5, LYPD6, LYPD6B, LYPLA1, LYPLA2, LYPLAL1, LYPLAL1-DT,
LYRM1, LYRM2, LYRM4, LYRM7, LYRM9, LYSET, LYSMD1, LYSMD2, LYSMD3, LYSMD4, LYST, LYZ, LZIC, LZTFL1, LZTR1, LZTS2, LZTS3, M1AP, M6PR, MAB21L3, MAB21L4, MACC1, MACF1, MACIR, MACO1,
MACROD1, MACROD2, MACROH2A1, MACROH2A2, MAD1L1, MAD2L1, MAD2L1BP, MAD2L2, MADCAM1, MADD, MAEA, MAEL, MAF, MAF1, MAFA, MAFB, MAFF, MAFG, MAFG-AS1, MAFK, MAFTRR, MAG, MAGEA12, MAGEB1, MAGEB2
